Panel: Meningioma
Organism: Homo sapiens
Source: PanelApp Australia gene panels (green: diagnostic grade; amber: borderline; red: low evidence)
This panel contains genes associated with meningioma. Only ‘Green’ genes should be tested and analysed for clinical testing, as they have sufficient peer-reviewed published evidence of association with meningioma and are clinically actionable for diagnostic and/or predictive genetic testing. Ensure testing includes copy number variant (CNV) analysis, as CNVs contribute to a clinically significant proportion of pathogenic variants associated with familial risk of cancer. This panel has been compared against the Genomics England PanelApp and aligned with any assessments by ClinGen. This panel has been developed under the guidance of experts in cancer genetics (Dr Helen Mar Fan and Dr Nicola Poplawski).
Parent terms: is a Cancer predisposition

Genes on the panel (5):
- SMARCB1 (SWI/SNF related BAF chromatin remodeling complex subunit B1): green, (monoallelic; Meningioma, MONDO:0016642; Rhabdoid tumor predisposition syndrome 1, MONDO:0012252)
- SUFU (SUFU negative regulator of hedgehog signaling): green, (monoallelic; Meningioma, MONDO:0016642; Basal cell nevus syndrome 2, MONDO:0958189)
- BAP1 (BRCA1 associated deubiquitinase 1): green, (monoallelic; Meningioma, MONDO:0016642; BAP1-related tumor predisposition syndrome, MONDO:0013692)
- NF2 (NF2, moesin-ezrin-radixin like (MERLIN) tumor suppressor): green, (monoallelic; Meningioma, MONDO:0016642; Neurofibromatosis type 2, MONDO:0007039)
- SMARCE1 (SWI/SNF related BAF chromatin remodeling complex subunit E1): green, (monoallelic; Meningioma, MONDO:0016642; Meningioma, familial, susceptibility to, MIM#607174)
